Organism: Danio rerio
Source: Gene Ontology annotations
Aspect: biological process
Evidence codes: IGI genetic interaction; IMP mutant phenotype

Genes annotated directly (8):
- nfkbiaa (nuclear factor of kappa light polypeptide gene enhancer in B-cells inhibitor, alpha a): acts upstream of or within, IGI with myd88 PMID:25540193; IGI with tlr4bb PMID:25540193; IGI with tnfrsf1b PMID:25540193; IGI with csf3r PMID:25540193
- myd88 (MYD88 innate immune signal transduction adaptor): acts upstream of or within, IGI with nfkbiaa PMID:25540193
- runx1 (RUNX family transcription factor 1): acts upstream of or within, IMP PMID:34492681
- stag2b (STAG2 cohesin complex component b): acts upstream of or within, IMP PMID:33365313
- pdgfra (platelet-derived growth factor receptor, alpha polypeptide): acts upstream of or within, IGI with pdgfrb PMID:28394883
- tlr4bb (toll-like receptor 4b, duplicate b): acts upstream of or within, IGI with nfkbiaa PMID:25540193
- stag1a (STAG1 cohesin complex component a): acts upstream of or within, IMP PMID:33365313
- tnfrsf1b (tumor necrosis factor receptor superfamily, member 1B): acts upstream of or within, IGI with nfkbiaa PMID:25540193

Further genes annotated to more specific terms (21):
- bloc1s2 (biogenesis of lysosomal organelles complex 1 subunit 2)
- cdca7a (cell division cycle associated 7a)
- ddx46 (DEAD-box helicase 46)
- dld (deltaD)
- dpf2 (double PHD fingers 2)
- f11r.1 (F11 receptor, tandem duplicate 1)
- fgfr2 (fibroblast growth factor receptor 2)
- fgfr3 (fibroblast growth factor receptor 3)
- fgfr4 (fibroblast growth factor receptor 4)
- il1b (interleukin 1, beta)
- irf7 (interferon regulatory factor 7)
- jag1a (jagged canonical Notch ligand 1a)
- mettl3 (methyltransferase like 3)
- npas4l (neuronal PAS domain protein 4 like)
- nudt21 (nudix hydrolase 21)
- pomcb (proopiomelanocortin b)
- supt5h (SPT5 homolog, DSIF elongation factor subunit)
- tph2 (tryptophan hydroxylase 2 (tryptophan 5-monooxygenase))
- urb2 (URB2 ribosome biogenesis homolog)
- wnt16 (wingless-type MMTV integration site family, member 16)
- ythdf2 (YTH N6-methyladenosine RNA binding protein F2)

GO term: regulation of hematopoietic progenitor cell differentiation
Any process that modulates the frequency, rate or extent of hematopoietic progenitor cell differentiation.
Identifier: GO:1901532
Synonyms: regulation of haematopoietic progenitor cell differentiation; regulation of haemopoietic progenitor cell differentiation; regulation of hemopoietic progenitor cell differentiation
Parent terms: is a regulation of cell differentiation
Regulates: regulates hematopoietic progenitor cell differentiation
Child terms with annotated genes: negative regulation of hematopoietic progenitor cell differentiation (4); positive regulation of hematopoietic progenitor cell differentiation (10); regulation of hematopoietic stem cell differentiation (19); regulation of myeloid progenitor cell differentiation (2); regulation of lymphoid progenitor cell differentiation (2)
